Organism: Homo sapiens
Source: Probes & Drugs

Targets (6):
- CYP1A2 (cytochrome P450 family 1 subfamily A member 2): biochemical pActivity 6.1
- CYP3A4 (cytochrome P450 family 3 subfamily A member 4): biochemical pActivity 4.7
- NPR1 (natriuretic peptide receptor 1): biochemical pActivity 7.44
- PKM (pyruvate kinase M1/2): biochemical pActivity 7.9
- PVDQ: biochemical pActivity 4.19
- TSHR (thyroid stimulating hormone receptor): biochemical pActivity 5.2

Compound: NS 2028
